Organism: Danio rerio
Source: Gene Ontology annotations
Aspect: biological process
Evidence codes: IBA biological aspect of ancestor; IMP mutant phenotype

Genes annotated directly (9):
- bhlhe22 (basic helix-loop-helix family, member e22): acts upstream of or within, IMP PMID:38363811
- gnat2 (G protein subunit alpha transducin 2): acts upstream of or within, IMP PMID:12533607
- grm6b (glutamate metabotropic receptor 6b): acts upstream of or within, IMP PMID:22523578
- lamc1 (laminin subunit gamma 1): acts upstream of or within, IMP PMID:17525225
- panx1b (pannexin 1b): acts upstream of or within, IMP PMID:34769181
- pcare1 (photoreceptor cilium actin regulator 1): acts upstream of or within, IMP PMID:20398886
- pcdh15b (protocadherin-related 15b): acts upstream of or within, IMP PMID:15634702
- si:ch73-167i17.6 (si:ch73-167i17.6): involved in, IBA
- sox2 (SRY-box transcription factor 2): acts upstream of or within, IMP PMID:38363811

GO term: detection of light stimulus involved in visual perception
The series of events involved in visual perception in which a light stimulus is received and converted into a molecular signal.
Identifier: GO:0050908
Synonyms: sensory detection of light during visual perception; sensory detection of light stimulus during visual perception; sensory transduction of light during visual perception; sensory transduction of light stimulus during visual perception; visual perception, detection of light stimulus; visual perception, sensory transduction during perception of light
Parent terms: is a detection of light stimulus involved in sensory perception; part of visual perception
